GOBP_HORMONE_CATABOLIC_PROCESS
Mus musculus, MSigDB 2026.2.Mm, GO biological process

hormone catabolic process

Exact source: GO:0042447

Members (16):
- Ace (angiotensin I converting enzyme)
- Akr1c14 (aldo-keto reductase family 1, member C14)
- Akr1c18 (aldo-keto reductase family 1, member C18)
- Cpa4 (carboxypeptidase A4)
- Cyp19a1 (cytochrome P450, family 19, subfamily a, polypeptide 1)
- Dio1 (deiodinase, iodothyronine, type I)
- Dio2 (deiodinase, iodothyronine, type II)
- Dio3 (deiodinase, iodothyronine type III)
- Ece1 (endothelin converting enzyme 1)
- Hsd17b11 (hydroxysteroid (17-beta) dehydrogenase 11)
- Ide (insulin degrading enzyme)
- Mme (membrane metallo endopeptidase)
- Spp1 (secreted phosphoprotein 1)
- Srd5a1 (steroid 5 alpha-reductase 1)
- Sult1e1 (sulfotransferase family 1E, member 1)
- Ugt1a7c (UDP glucuronosyltransferase 1 family, polypeptide A7C)
